Organism: Homo sapiens
Source: Harmonizome dataset Pathway Commons Protein-Protein Interactions
Set type: interacting protein
Association: protein-protein associations from low-throughput or high-throughput protein-protein interaction data
Measurement: association by data aggregation

Genes (594):
FAM117A, NDUFS8, GNB2, EIF3D, KAT8, KRT2, RPS3, TMED2, SNRPD3, LUC7L, LAMB2, FAM120A, SLC1A5, ZNF454, MTCH2, GPRC5A, MYH9, XPO1, TUBB6, DSG1, TNPO1, LYZ, GEMIN5, KRT9, COX15,
YWHAB, RPL10, QARS, GAK, SYK, VPS35, DSP, TUBB, EIF3E, FNTA, SF3A1, FAR1, HNRNPL, HIGD1A, GRWD1, LRRC47, IGF2BP1, DYNC1LI2, RPL27A, DHX15, HSPH1, AURKB, NDUFB11, LIMA1, AP2A1,
CEP170, AAK1, HSPA8, ANXA2, PRPF8, RPS21, MAPK14, USP32, HSPB1, KARS1, CUL3, EEF1G, RPL12, USP50, PSMD1, IDS, CAMK2G, PKN1, CCT2, NDUFS4, PHB1, RPS25, PRKAA1, TUBA1B, ANXA1,
GSK3B, NPEPPS, SMC4, RPL37A, TP53BP1, KRT6A, NAP1L1, MPV17, FASN, PIGK, RPL14, HNRNPU, PEX5, ULK3, PSMC5, RAB5IF, HNRNPA2B1, TUBB2A, PRKAA2, KPNB1, AKAP11, RPS15A, FLG2, PTP4A3, PSMD3,
RPS16, USP11, DYNLL2, SPTAN1, RPS23, ACTN4, ABCD1, ATAD3B, TCP1, HSPA4, RPL8, PRMT1, CDK3, AGPS, EIF3B, DLST, NUAK1, PPL, RPS12, CCDC8, CCT3, SEC61A2, HSPA5, HSPA9, TOMM40,
XRCC6, RARS1, EXOSC10, HNRNPK, RPL35A, NAT10, TUBG2, EWSR1, SF3B4, PEX1, SUB1, NDUFV1, SIPA1L3, DCAF7, DDX5, IPO5, KRT6B, RPL7A, YWHAG, EIF4G1, RPS5, MELK, TUBB3, GSK3A, RPL18A,
RPS6, DDA1, GSN, RPS6KA1, FER, RRBP1, MVP, ATP5F1B, DYRK1A, MTHFD1L, H4C6, CNOT1, RPLP1, CCT8, ILF2, ABCD2, RPS4X, RPL13, HSPA1B, CLTC, RPS27, RPL23A, RPS29, ASAH1, NUCLEOLIN,
BSG, PSMD11, GNPAT, CREBBP, VCP, CLN3, AIMP2, TROAP, ELAVL1, DYNC1LI1, RBL1, RPL5, IMPDH2, STRAP, RPL23, GAPDH, TUBA1C, PSMC4, KRT80, SIK2, PSMB1, RPL3, PRDX1, PRKCA, HAT1,
ABCB10, WDR6, YBEY, RB1, PSMD13, DCTN1, PEX16, PPIA, HRNR, LZTS2, RPL13A, AZI2, ATG7, MDN1, MARS1, DSC1, RPL7, HSP90AA1, PRKAR1A, PRKACA, COPB2, RPS20, SLC25A22, TUBA1A, DNM2,
TMEM11, FARSA, DPY19L3, NRF1, KIAA0232, JUP, SIPA1L2, RPL6, MYL6, RBL2, NUMA1, TNIK, POLR1A, RPS28, KTN1, PRKCD, RPS10, HNRNPA3, DNM1L, SNRNP200, CHMP2A, YWHAQ, RPL31, UPF1, STK4,
HSP90AB1, BRF2, CAMK2D, IGF2R, CCT4, RPS18, MAP1B, YWHAE, LRPPRC, RPL4, HUWE1, TBK1, MARK4, AUP1, SERBP1, PRKAG2, AHNAK, ECT2, SIGMAR1, PSMC1, HNRNPM, KRT19, COPB1, CAMK1D, KRT16,
EIF3I, BMAL1, ATP2A2, FLII, FNTB, KRT10, MRE11, RPL17, SFPQ, SPR, ACACA, PTK2B, PUF60, IQGAP2, LARS1, DDOST, GCN1, PHYH, TRIM28, MLEC, COL6A2, ENO1, RPL22, DNAJC13, TMED9,
HMGB1, RPS14, TUBA4A, FOXK1, STK3, RPL30, TNK1, TAP1, STK10, PSMD2, EIF3A, POLR1C, SLC25A10, PEX3, RPS6KA4, HNRNPA1, RPS26, RNF2, RPL24, KRT8, ATP5F1A, TBKBP1, TUBB8, PSMD4, SF3B3,
LARP4B, LGALS3BP, HNRNPH1, COPE, RPL10A, EPPK1, RPLP0, ATP6V1C1, DCAF1, IQGAP1, FLNA, PDPK1, EEF1D, CAPRIN1, RPS3A, TMED10, ANP32A, PRKAG1, RPSA, S100A9, RACK1, HSP90B1, CSE1L, RPS9, DCD,
RPS11, TUBB4A, FBXO22, UBC, SIK3, RPS13, NPM1, RAN, PEX14, IARS1, SLC25A13, PRKAB1, SQSTM1, VDAC2, GOLGB1, CAMKK2, PSMB4, NQO2, EP300, EIF3G, HSPD1, EIF3H, SRPK1, EFTUD2, ACOX1,
MLF2, TELO2, FLNB, STAU1, FUS, SMC1A, CCT7, HSD17B12, MARK3, NUP93, MEST, ALB, RPL11, NNT, DHRS4, DDB1, RPN1, GTF2I, PABPC4, ALYREF, RNF169, EEF2, AP2M1, RPS2, YBX1,
HNRNPD, PRKAB2, ESYT2, TANK, CHLSN, ENAH, CTBP2, KRT7, GNL3, NONO, SYNCRIP, HNRNPC, CCDC47, PEX13, RPS6KA6, ARFGEF2, MSH6, KRT14, MSL3, MATR3, ALDH3A2, CAT, RPN2, CCNA2, MAPK8,
AP2B1, DLAT, ACADM, TFG, HIPK4, XPOT, DDX21, DYNC2H1, GOLPH3, ZNF516, TUBB4B, RBBP7, AURKA, KRT5, PSMC2, EZR, CCT6A, CDK1, S100A8, MARK2, PSMA1, DCAF11, UMPS, PEX10, TIMMDC1,
RPS24, PSMA2, NOP2, BCAP31, KIF11, CKAP4, SRP9, CSNK2A1, KRT4, PKM, TCP11L1, DPY19L1, TRIP13, MRPL39, EP400, MDC1, TTC1, DYNC1I2, PPP1R3F, ILF3, RUVBL2, CAD, RPS6KA3, COMT, PRKDC,
RPL19, NUP205, TGM3, SNRPD2, PGRMC1, RPL18, DHX9, SF3B1, RPS7, RANGAP1, ARG1, PABPC1, MOGS, MAP2K2, FAM117B, PSMA7, CYC1, AMBRA1, HNRNPR, SIPA1L1, DYNLL1, LARP1, CAVIN1, ECPAS, PSMA4,
IKBKE, CALCOCO2, CNP, USP6, SRP14, TPR, PSMD12, SKI, IMMT, FAM53C, DDX20, PSMA6, TECR, ANKHD1, BMP2K, SURF4, HSD17B4, CCT5, YWHAZ, DYNC1H1, GEMIN4, EIF3C, MRPL41, IPO7, PDIA4,
SGPL1, AIMP1, FANCI, SF3B2, EIF3L, ERP44, GLCCI1, KRT77, RPS19, HACD3, IRAK1, UBA52, UBXN1, KRT78, IGF2BP3, RUVBL1, SLC25A11, PRPF19, RIF1, ARHGEF2, ATAD1, PIM1, SRPRB, HDAC6, RPL15,
RPS8, TMEM160, PELO, KRT18, AFG3L2, PSMC6, DARS1, KRT1, SPTBN1, PRKCSH, KRT15, RPL27, TUFT1, COPA, PEX19, HNRNPF, PLEC, MMS19, ABCE1, PEX2, TNK2, TUBB2B, DDR1, DYRK1B, NSUN2,
KRT17, SFXN4, CDKN2A, CALR, PTGES3, EPRS1, GYS1, ACBD5, MAP3K11, SYNJ2BP, PSMC3, UNC45A, KRT13, RANBP2, SURF1, PKN2, PRPF6, GANAB, NEDD4L

Gene list: ABCD3
ATP-binding cassette, sub-family D (ALD), member 3. The protein encoded by this gene is a member of the superfamily of ATP-binding cassette (ABC) transporters. ABC proteins transport various molecules across extra- and intra-cellular membranes. ABC genes are divided into seven distinct subfamilies (ABC1, MDR/TAP, MRP, ALD, OABP, GCN20, White). This protein is a member of the ALD subfamily, which is involved in peroxisomal import of fatty acids and/or fatty acyl-CoAs in the organelle. All known peroxisomal ABC transporters are half transporters which require a partner half transporter molecule to form a functional homodimeric or heterodimeric transporter. This peroxisomal membrane protein likely plays an important role in peroxisome biogenesis. Mutations have been associated with some forms of Zellweger syndrome, a heterogeneous group of peroxisome assembly disorders. Alternative splicing results in multiple transcript variants encoding distinct isoforms. [provided by RefSeq, Jul 2008] (NCBI Entrez Gene Database, 5825)
Link: http://www.ncbi.nlm.nih.gov/gene/5825
